Organism: Homo sapiens
Source: Harmonizome dataset GeneSigDB Published Gene Signatures
Set type: PubMedID
Association: gene-PubMedID associations by PubMedID of publication reporting gene signature
Measurement: association by data aggregation

Genes (521):
A2M, ABCB1, ABCD3, ABL1, ACSL1, ACSL3, ACTB, ACY1, ADA, ADAM9, ADH1B, ADIRF, ADRB2, ADSS2, AEBP1, AK2, ALCAM, ALDH1A3, ALDH3B2, ALDH7A1, ANXA1, AOC3, AQP3, ARF3, ARG2,
ARHGDIB, ARL6IP5, ARPC1B, ASAH1, ASF1A, ATF3, ATF4, ATMIN, AURKA, AUTS2, B2M, BANP, BAP1, BCKDHA, BCL2, BDNF, BEX3, BHLHE40, BLVRA, BNIP3L, BPIFA1, BRF1, BST2, BTF3, BTG1,
BTG2, BUB1, BUB3, C4A, CAV1, CAV2, CBLN1, CBX5, CCL18, CCL20, CCL4L2, CCNB1, CCND2, CCNG2, CD1D, CD34, CD36, CD3D, CD44, CD46, CD48, CD53, CD69, CD74, CD83,
CD8A, CD9, CDC37, CDC7, CDK1, CDK2AP1, CDK5, CDK7, CDKN1B, CDKN2A, CDV3, CEACAM5, CEACAM6, CHI3L2, CLIP3, CLK1, COL3A1, COL6A3, COQ6, CP, CRAT, CRIM1, CRYBG1, CSF2, CSK,
CSTA, CTSB, CTSC, CTSO, CX3CR1, CXADR, CXCL10, CXCL14, CXCL8, CXCL9, CXCR2, CXCR4, CYBB, CYP11A1, CYP27A1, DCLK1, DCT, DCTN1, DDR1, DEFA1B, DEK, DLG5, DLGAP5, DLL1, DNAAF1,
DPP6, DSP, DST, DUSP1, DUSP14, DUSP5, EDNRA, EEF1A1, EEF1G, EFNA1, EFR3A, EGFR, EIF3CL, ELAC1, ENDOU, ENG, EPB41L2, EPHB3, EPHB4, EPO, ERBB2, ERCC8, ERI3, ESR1, ETFA,
EXOSC10, EXT1, FABP7, FAM13A, FAP, FASN, FASTK, FBP2, FCGR3A, FCGRT, FGF2, FGF9, FGFR1, FGG, FHL1, FLNB, FN1, FOS, FOSB, FOXC1, FRY, FRZB, FTL, FURIN, GAA,
GABBR1, GABRP, GAPDH, GAS1, GATA3, GATM, GBP1, GBP2, GDF15, GFI1, GGH, GJB2, GLA, GLRX, GPNMB, GRB14, GRIA2, GSTM3, GTF2H2, GZMA, H2BC21, HACD3, HAL, HDAC1, HDAC2,
HDAC3, HGF, HINT1, HK1, HLA-A, HLA-C, HLA-DMA, HLA-DOA, HLA-DPA1, HLA-DPB1, HLA-DQA1, HLA-DQB1, HLA-DRA, HLA-DRB1, HLA-DRB5, HLA-E, HMGB2, HMGCS2, HOXB5, HPN, HSD17B4, HSPA1B, HSPB8, HSPH1, ID1,
IDH2, IFI16, IFI27, IFI6, IFIT1, IFIT2, IFITM1, IFITM2, IFNAR2, IGFBP1, IGFBP3, IGFBP5, IGHG3, IGLL1, IL23A, IL6R, IL6ST, ILK, IMPDH1, INHBB, INPP5D, INPP5K, IRS1, ISG15, ISL1,
ITGA6, ITGB5, ITGB6, ITGBL1, ITM2A, ITM2B, JUN, JUNB, JUND, KAT6A, KCNK1, KDELR2, KIF23, KIT, KLF4, KRT19, KRT5, KRT6B, KRT7, KRT8, LAP3, LBP, LCP1, LDHA, LETM1,
LGALS3, LMNB1, LONRF1, LOX, LPIN1, LPL, LRBA, LRP2, LTBP2, LTF, LUM, LYPLA1, LYZ, MAD2L1, MADCAM1, MAL, MAOA, MAOB, MAPK10, MAPK12, MATN2, MED13L, MELK, METTL18, MFAP5,
MFGE8, MGP, MGST1, MGST2, MIF, MME, MMP1, MMP11, MMP2, MMP7, MMP9, MPC2, MSN, MT1G, MT1H, MT1X, MT2A, MTHFD1, MTHFD2, MTSS1, MTURN, MUC1, MX1, MXI1, MXRA5,
MYB, MYBL2, MYO6, MYOF, NAMPT, NBL1, NCF1, NDP, NEB, NEK1, NET1, NFATC3, NFIB, NHERF1, NKG7, NLRP2, NPY1R, NQO1, NR2F1, NR4A1, NT5E, NUCKS1, OAS1, OAS2, OAT,
ODC1, OLFML2B, PAM, PBX3, PCBP2, PCNA, PDCD4, PDE4B, PDGFRA, PDIA3, PEG10, PELO, PFKP, PI4KA, PIK3R1, PIK3R3, PLA2R1, PLAAT3, PLAU, PLAUR, PLEK, PLIN3, PLK2, PLOD2, PLSCR1,
PMAIP1, PMP22, PNRC1, POR, POSTN, PPA1, PPIF, PPP1CB, PPP1R7, PPP3CA, PRAME, PRDX3, PRKACB, PRKAR1A, PRKAR2B, PRKDC, PRNP, PROM1, PROS1, PSAP, PSEN1, PSEN2, PSIP1, PSMB6, PTK7,
PTN, PTP4A2, PTPRA, PTPRC, PTPRK, QSOX1, RAB2A, RAB31, RAB6A, RAB7A, RABEP1, RAD21, RALB, RARG, RB1CC1, RBM42, RCAN1, RET, RGS1, RGS16, RHOB, RHOXF2B, RNF103, RPA3, RPL12,
RPLP0, RPS29, RPS5, RPS6KA3, RPSA, RUNX1, S100P, S1PR1, SC5D, SCARA3, SDC1, SDC2, SDC4, SDCBP, SEC61G, SEMA3C, SERPIND1, SERPINE2, SFRP1, SFRP4, SGK1, SH3YL1, SHROOM3, SIAH2, SLC22A23,
SLC25A5, SLC2A1, SLC2A3, SLC39A6, SLC6A8, SOD2, SORL1, SPARC, SPI1, SPRY4, SPTSSA, SRARP, SRGN, SRP72, SRP9, ST6GALNAC2, STARD10, STAT3, STEAP1, STRBP, SUB1, TADA1, TFAP2A, TFAP2C, TFF3,
TFPI2, TGFBR2, THBS1, THBS2, THNSL1, TIA1, TIMP1, TIMP3, TLR3, TM4SF1, TM4SF18, TMSB4X, TNFSF10, TNFSF4, TOP1, TOP2A, TPD52, TPT1, TRAF3, TRAPPC11, TRDMT1, TRIM26, TSC22D1, TSG101, TSPAN7,
TTYH3, TUSC3, TYR, TYRP1, UBE2L6, UBQLN2, UCHL1, UTRN, VCAM1, WARS1, WFDC2, WSB1, WWP1, XBP1, YWHAZ, ZBTB18, ZFP36, ZFP36L2, ZMYND11, ZNF24, ZNF652

Set: 12917485-Table8
Study: PMID:12917485
Link: http://genesigdb.org/genesigdb/signaturedetail.jsp?signatureId=12917485-Table8
